# cranial mesonephric tubule

Organism: Mus musculus
Source: Alliance of Genome Resources curated wild-type expression
Aspect: anatomical structure

Genes expressed here (41):
- Acaa1b (acetyl-Coenzyme A acyltransferase 1B): (TS17, RNA in situ)
- Adamts5 (ADAM metallopeptidase with thrombospondin type 1 motif 5): (TS17, RNA in situ)
- Ano1 (anoctamin 1, calcium activated chloride channel): (TS17, RNA in situ); (TS17, RNA in situ) PMID:21491542
- Cbln4 (cerebellin 4 precursor protein): (TS17, RNA in situ) PMID:21491542
- Cdh4 (cadherin 4): (TS17, RNA in situ) PMID:21491542; (TS17, RNA in situ)
- Clp1 (CLP1, cleavage and polyadenylation factor I subunit): (TS17, RNA in situ) PMID:21491542; (TS17, RNA in situ)
- Cpb2 (carboxypeptidase B2): (TS17, RNA in situ); (TS17, RNA in situ) PMID:21491542
- Crym (crystallin, mu): (TS17, RNA in situ)
- Cthrc1 (collagen triple helix repeat containing 1): (TS17, RNA in situ)
- Ctxn3 (cortexin 3): (TS17, RNA in situ) PMID:21491542
- Dkk1 (dickkopf WNT signaling pathway inhibitor 1): (TS17, RNA in situ) PMID:21491542; (TS17, RNA in situ)
- Enpep (glutamyl aminopeptidase): (TS17, RNA in situ) PMID:21491542
- Epha4 (Eph receptor A4): (TS17, RNA in situ) PMID:21491542
- Fgf8 (fibroblast growth factor 8): (TS17, RNA in situ) PMID:24370450
- Gja1 (gap junction protein, alpha 1): (TS17, RNA in situ) PMID:21491542
- Greb1 (gene regulated by estrogen in breast cancer protein): (TS17, RNA in situ); (TS17, RNA in situ) PMID:21491542
- Jag1 (jagged 1): (TS17, RNA in situ) PMID:21491542
- Lama1 (laminin, alpha 1): (TS17, RNA in situ) PMID:21491542; (TS17, RNA in situ)
- Lamb1 (laminin B1): (TS17, RNA in situ) PMID:21491542
- Lhx1 (LIM homeobox protein 1): (TS17, RNA in situ); (TS17, RNA in situ) PMID:21491542
- Ltbp1 (latent transforming growth factor beta binding protein 1): (TS17, RNA in situ); (TS17, RNA in situ) PMID:21491542
- Mfap3 (microfibrillar-associated protein 3): (TS17, RNA in situ); (TS17, RNA in situ) PMID:21491542
- Npy (neuropeptide Y): (TS17, RNA in situ)
- Osr2 (odd-skipped related 2): (TS17, RNA in situ) PMID:21491542
- Papss2 (3'-phosphoadenosine 5'-phosphosulfate synthase 2): (TS17, RNA in situ) PMID:21491542; (TS17, RNA in situ)
- Pax2 (paired box 2): (TS17, immunohistochemistry) PMID:24370450
- Pax8 (paired box 8): (TS17, RNA in situ) PMID:21491542
- Pcnt (pericentrin (kendrin)): (TS17, RNA in situ); (TS17, RNA in situ) PMID:21491542
- Pcsk9 (proprotein convertase subtilisin/kexin type 9): (TS17, RNA in situ) PMID:21491542
- Pdgfa (platelet derived growth factor, alpha): (TS17, RNA in situ); (TS17, RNA in situ) PMID:21491542
- Pepd (peptidase D): (TS17, RNA in situ) PMID:21491542; (TS17, RNA in situ)
- Pou3f3 (POU domain, class 3, transcription factor 3): (TS17, RNA in situ) PMID:21491542
- Rhoa (ras homolog family member A): (TS17, RNA in situ) PMID:21491542
- Rps6ka6 (ribosomal protein S6 kinase A6): (TS17, RNA in situ); (TS17, RNA in situ) PMID:21491542
- Scnn1b (sodium channel, nonvoltage-gated 1 beta): (TS17, RNA in situ)
- Svopl (SV2 related protein homolog (rat)-like): (TS17, RNA in situ) PMID:21491542; (TS17, RNA in situ)
- Tgfbi (transforming growth factor, beta induced): (TS17, RNA in situ)
- Tgfbr1 (transforming growth factor, beta receptor I): (TS17, RNA in situ) PMID:21491542; (TS17, RNA in situ)
- Tmem100 (transmembrane protein 100): (TS17, RNA in situ) PMID:21491542; (TS17, RNA in situ)
- Wnt4 (WNT family member 4): (TS17, RNA in situ) PMID:21491542
- Wt1 (WT1 transcription factor): (TS17, RNA in situ) PMID:21491542

Further genes annotated to more specific terms (10):
- Efnb2 (ephrin B2)
- Egfl6 (EGF-like-domain, multiple 6)
- Mycn (Mycn proto-oncogene, bHLH transcription factor)
- Gpd1 (glycerol-3-phosphate dehydrogenase 1 (soluble))
- Slc27a2 (solute carrier family 27 (fatty acid transporter), member 2)
- Col18a1 (collagen, type XVIII, alpha 1)
- Cdkn1a (cyclin dependent kinase inhibitor 1A)
- Cd24a (CD24a antigen)
- Tgm5 (transglutaminase 5)
- Fgf15 (fibroblast growth factor 15)

Identifier: EMAPA:30562
Parent terms: part of mesonephric tubule
Child terms with annotated genes: cranial mesonephric tubule of female (10); rest of cranial mesonephric tubule (17); mesonephric glomerulus (6)
